nephrosis
Danio rerio, Alliance of Genome Resources disease annotations

A proteinuria that is characterized by the leaking of blood protein into the urine, swelling or edema, and degenerative lesions without inflammation.

Identifier: DOID:2527
Synonyms: nephroses
Parent terms: is a proteinuria
Child terms with annotated genes: hypoparathyroidism-deafness-renal disease syndrome (1); Galloway-Mowat syndrome (8); lipoid nephrosis (7); nephrotic syndrome (125)
Evidence codes: IEA electronic annotation

Associated genes (46):
- gpx1b (glutathione peroxidase 1b): marker via orthology, IEA based on GPX1 (Hsa)
- agt (angiotensinogen): marker via orthology, IEA based on Agt (Rno)
- vim (vimentin): marker via orthology, IEA based on Vim (Rno)
- lamb2 (laminin subunit beta 2): implicated via orthology, IEA based on Lamb2 (Mmu)
- cd36 (CD36 molecule (CD36 blood group)): marker via orthology, IEA based on Cd36 (Rno)
- actr2a (actin related protein 2a): marker via orthology, IEA based on Actr2 (Rno)
- nphs1 (NPHS1 adhesion molecule, nephrin): marker via orthology, IEA based on Nphs1 (Rno)
- srebf2 (sterol regulatory element binding transcription factor 2): marker via orthology, IEA based on Srebf2 (Rno)
- zgc:101810 (zgc:101810): marker via orthology, IEA based on Actr2 (Rno)
- ly97.2 (lymphocyte antigen 97, tandem duplicate 2): implicated via orthology, IEA based on Cd59b (Rno)
- actr2b (actin related protein 2b): marker via orthology, IEA based on Actr2 (Rno)
- apoeb (apolipoprotein Eb): marker via orthology, IEA based on Apoe (Rno)
- gata3 (GATA binding protein 3): implicated via orthology, IEA based on GATA3 (Hsa)
- angpt1 (angiopoietin 1): marker via orthology, IEA based on Angpt1 (Rno)
- angpt2a (angiopoietin 2a): marker via orthology, IEA based on Angpt2 (Rno)
- acmsd (aminocarboxymuconate semialdehyde decarboxylase): implicated via orthology, IEA based on Acmsd (Rno)
- fas (Fas cell surface death receptor): marker via orthology, IEA based on Fas (Rno)
- lrp2a (low density lipoprotein receptor-related protein 2a): marker via orthology, IEA based on Lrp2 (Rno)
- il1b (interleukin 1, beta): implicated via orthology, IEA based on Il1b (Rno)
- cfh (complement factor H): marker via orthology, IEA based on Cfh (Rno)
- baiap2b (BAR/IMD domain containing adaptor protein 2b): marker via orthology, IEA based on Baiap2 (Rno)
- nes (nestin): marker via orthology, IEA based on Nes (Rno)
- ccl35.2 (chemokine (C-C motif) ligand 35, duplicate 2): marker via orthology, IEA based on Ccl7 (Rno)
- pak2a (p21 protein (Cdc42/Rac)-activated kinase 2a): marker via orthology, IEA based on Pak2 (Rno)
- mmp2 (matrix metallopeptidase 2): marker via orthology, IEA based on Mmp2 (Rno)
- edn1 (endothelin 1): marker via orthology, IEA based on Edn1 (Rno)
- podxl (podocalyxin-like): implicated via orthology, IEA based on Podxl (Rno)
- cat (catalase): marker via orthology, IEA based on CAT (Hsa)
- gpx1a (glutathione peroxidase 1a): marker via orthology, IEA based on GPX1 (Hsa)
- pak2b (p21 protein (Cdc42/Rac)-activated kinase 2b): marker via orthology, IEA based on Pak2 (Rno)
- ren (renin): marker via orthology, IEA based on Ren (Rno)
- timd4 (T cell immunoglobulin and mucin domain containing 4): marker via orthology, IEA based on Havcr1 (Rno)
- baiap2a (BAR/IMD domain containing adaptor protein 2a): marker via orthology, IEA based on Baiap2 (Rno)
- cd59a (CD59 molecule (CD59 blood group) a): implicated via orthology, IEA based on Cd59b (Rno)
- cyp27b1 (cytochrome P450 family 27 subfamily B member 1): implicated via orthology, IEA based on Cyp27b1 (Rno)
- cfhl2 (complement factor H like 2): marker via orthology, IEA based on Cfh (Rno)
- cyp11a1.2 (cytochrome P450 family 11 subfamily A member 1, tandem duplicate 2): marker via orthology, IEA based on Cyp11a1 (Rno)
- ly97.3 (lymphocyte antigen 97, tandem duplicate 3): implicated via orthology, IEA based on Cd59b (Rno)
- ptprub (protein tyrosine phosphatase receptor type Ub): marker via orthology, IEA based on Ptpru (Rno)
- ccl38.6 (chemokine (C-C motif) ligand 38, duplicate 6): marker via orthology, IEA based on Ccl7 (Rno)
- cfhl1 (complement factor H like 1): marker via orthology, IEA based on Cfh (Rno)
- apoea (apolipoprotein Ea): marker via orthology, IEA based on Apoe (Rno)
- viml (vimentin like): marker via orthology, IEA based on Vim (Rno)
- star (steroidogenic acute regulatory protein): marker via orthology, IEA based on Star (Rno)
- ccl38.1 (chemokine (C-C motif) ligand 38, duplicate 1): marker via orthology, IEA based on Ccl7 (Rno)
- cyp11a1.1 (cytochrome P450 family 11 subfamily A member 1, tandem duplicate 1): marker via orthology, IEA based on Cyp11a1 (Rno)

Further genes annotated to more specific terms (123):
kcnj1a.1, nos1apa, nphs2, trpc6b, alox5b.1, plce1, zgc:174153, coq6, anxa5a, nup133, mpv17, smad1, kank2, trpc6a, nr3c1, zgc:174154, daam2, gpx3, dgke, lama5, emp2, kirrel3b, apoba, vldlr, cfi,
yrdc, ptgs2a, stat6, cmip, tprkb, smarcal1, ptpro, mnmip1, cpb2, ctslb.4, kcnj1a.3, wt1b, kirrel1b, ctsl.1, ddc, coq8ab, si:dkey-239j18.2, fat1a, sgpl1, ece1, tns2a, nos1, gapvd1, kcnj1a.5, ednraa,
soat2, apoa1b, itsn2a, wdr73, fat1b, anxa5b, magi2b, acat1, kcnj1a.6, sh3kbp1, il1fma, alox5b.3, kirrel3a, bglap, epob, cfl1, stoml3b, nfkbiaa, il17a/f1, osgep, coq8aa, wdr4, gpx4b, lipca, zgc:174855,
nup93, cdkn1a, coq8b, dgat1b, kcnj1a.4, nup160, bglapl, kirrel1a, dgat1a, nup85, tp53rk, magi2a, apobb.1, serpinc1, tbc1d8b, nfkbiab, alox5b.2, gpx4a, nos1apb, il17a/f2, il17a/f3, apobb.2, coq2, ednrab, arhgdia,
nup205, nup107, tfpia, apoa1a, pla2g7, tnfrsf11b, kcnj1a.2, sod2, apoc2, kat2a, igfals, ppargc1a, itsn2b, epoa, ctsla, tns2b, wt1a, ptgs2b, lgals2a, ctns, kcnj1b, avil, kat2b
